Organism: Xenopus laevis
Source: Alliance of Genome Resources disease annotations
Evidence codes: IEA electronic annotation

Associated genes (2):
- hepacam.L (hepatic and glial cell adhesion molecule L homeolog): implicated via orthology, IEA based on HEPACAM (Hsa)
- hepacam.S (hepatic and glial cell adhesion molecule S homeolog): implicated via orthology, IEA based on HEPACAM (Hsa)

Disease: megalencephalic leukoencephalopathy with subcortical cysts 2B
A megalencephalic leukoencephalopathy with subcortical cysts characterized by infantile-onset macrocephaly and mildly delayed motor development associated with white matter abnormalities that improve with age, and sometimes mental retardation that has material basis in heterozygous mutation in the HEPACAM gene on chromosome 11q24.
Identifier: DOID:0080317
Synonyms: MLC2B; remitting megalencephalic leukoencephalopathy with subcortical cysts 2B, with or without impaired intellectual development; remitting megalencephalic leukoencephalopathy with subcortical cysts 2B, with or without intellectual disability; remitting megalencephalic leukoencephalopathy with subcortical cysts 2B, with or without mental retardation
Parent terms: is a autosomal dominant disease; is a megalencephalic leukoencephalopathy with subcortical cysts; is a intellectual disability
